Organism: Homo sapiens
Source: DSigDB
Evidence: approved drug, PubChem bioassay activity

Targets (13):
- AHR (aryl hydrocarbon receptor): Potency 1.3333 uM; AhR Potency (uM) 3.1618 uM
- CFTR (CF transmembrane conductance regulator)
- RAD52 (RAD52 DNA repair protein)
- SCN10A (sodium voltage-gated channel alpha subunit 10)
- SCN11A (sodium voltage-gated channel alpha subunit 11)
- SCN1A (sodium voltage-gated channel alpha subunit 1)
- SCN2A (sodium voltage-gated channel alpha subunit 2)
- SCN3A (sodium voltage-gated channel alpha subunit 3)
- SCN4A (sodium voltage-gated channel alpha subunit 4)
- SCN5A (sodium voltage-gated channel alpha subunit 5)
- SCN7A (sodium voltage-gated channel alpha subunit 7)
- SCN8A (sodium voltage-gated channel alpha subunit 8)
- SCN9A (sodium voltage-gated channel alpha subunit 9)

Compound: Proparacaine hydrochloride
